Dglucy
Mus musculus, miEAA, miRTarBase mature

microRNAs (4):
mmu-miR-494-3p, mmu-miR-511-3p, mmu-miR-743a-3p, mmu-miR-743b-3p
